Organism: Escherichia coli K-12
Source: iModulonDB, PRECISE 278
Method: independent component analysis of RNA-seq profiles; genes with weights of opposite sign move in opposite directions

Genes (28):
- gmd (GDP-mannose 4,6-dehydratase): weight +0.236
- fcl (GDP-L-fucose synthase): weight +0.207
- wza (outer membrane polysaccharide export protein Wza): weight +0.204
- wcaE (GDP-Fuc:2/3-O-Ac-alpha-L-Fuc-(1->3)-alpha-D-Glc-PP-Und alpha-(1,4)-fucosyltransferase): weight +0.199
- yjbE (uncharacterized protein YjbE): weight +0.199
- wzc (protein-tyrosine kinase Wzc): weight +0.187
- wcaF (colanic acid biosynthesis acetyltransferase WcaF): weight +0.182
- gmm (GDP-mannose mannosyl hydrolase): weight +0.175
- wzb (protein-tyrosine phosphatase): weight +0.175
- wcaA (UDP-glucuronate:2-O-Ac-beta-D-Gal-(1->3)-alpha-L-Fuc-(1->4)-2/3-O-Ac-alpha-L-Fuc-(1->3)-beta-D-Glc-PP-Und beta-(1,3)-glucuronosyltransferase): weight +0.174
- rcsA (DNA-binding transcriptional activator RcsA): weight +0.167
- wcaD (colanic acid polymerase): weight +0.159
- wcaI (colanic acid biosynthesis fucosyltransferase WcaI): weight +0.157
- yjbF (lipoprotein YjbF): weight +0.156
- wcaB (colanic acid biosynthesis acetyltransferase WcaB): weight +0.154
- yjbG (capsule biosynthesis GfcC family protein YjbG): weight +0.152
- wcaC (colanic acid biosynthesis galactosyltransferase WcaC): weight +0.148
- cpsG (phosphomannomutase): weight +0.139
- cpsB (mannose-1-phosphate guanylyltransferase): weight +0.138
- wcaJ (UDP-glucose:undecaprenyl-phosphate glucose-1-phosphate transferase): weight +0.137
- wcaK (colanic acid biosynthesis pyruvyl transferase WcaK): weight +0.133
- wzxC (colanic acid repeat unit flippase): weight +0.128
- ugd (UDP-glucose 6-dehydrogenase): weight +0.124
- crp (DNA-binding transcriptional dual regulator CRP): weight -0.107
- lon (Lon protease): weight -0.102
- yiaB (PF05360 family inner membrane protein YiaB): weight +0.087
- wcaL (putative colanic acid biosynthesis glycosyl transferase WcaL): weight +0.081
- yjbH (putative lipoprotein YjbH): weight +0.070

iModulon: RcsAB
Regulator: RcsAB
Function: Colanic acid capsule formation
Category: Structural Components
